Double Outlet Right Ventricle, Ventricular Defect Committed To Aorta MP:0011666
Mus musculus, Enrichr library MGI Mammalian Phenotype Level 4 2024

Set type: genes associated with a phenotype
Resource: http://www.informatics.jax.org/

Genes (9):
- Nat8 (N-acetyltransferase 8 (GCN5-related))
- Megf8 (multiple EGF-like-domains 8)
- Prickle1 (prickle planar cell polarity protein 1)
- Dvl3 (dishevelled segment polarity protein 3)
- Odad2 (outer dynein arm docking complex subunit 2)
- Dctn5 (dynactin 5)
- Matr3 (matrin 3)
- Dnah11 (dynein, axonemal, heavy chain 11)
- Amn (amnionless)
